Organism: Homo sapiens
Source: miEAA, NPInter mature

microRNAs (8):
- hsa-miR-1298-5p
- hsa-miR-186-3p
- hsa-miR-196b-3p
- hsa-miR-320b
- hsa-miR-376a-3p
- hsa-miR-376b-3p
- hsa-miR-382-5p
- hsa-miR-7153-5p

microRNA set: ARL5AP4
